# RP11-421F16.3

Organism: Homo sapiens
Source: miEAA, NPInter mature

microRNAs (22):
hsa-miR-199b-5p, hsa-miR-144-3p, hsa-miR-3184-3p, hsa-miR-139-3p, hsa-miR-493-5p, hsa-miR-33b-3p, hsa-miR-501-3p, hsa-miR-141-3p, hsa-miR-374b-3p, hsa-miR-340-5p, hsa-miR-330-3p, hsa-miR-502-5p, hsa-miR-362-5p, hsa-miR-3129-5p, hsa-miR-410-3p, hsa-miR-613, hsa-miR-376c-3p, hsa-miR-129-5p, hsa-miR-199a-5p, hsa-miR-500b-5p, hsa-miR-200a-5p, hsa-miR-374a-3p
